microRNA set: positive regulation of glycoprotein metabolic process
Species: Homo sapiens
Database: miEAA, miRPathDB GO Biological process mature

microRNAs (4):
- hsa-miR-130b-3p
- hsa-miR-192-5p
- hsa-miR-215-5p
- hsa-miR-34a-3p
